GO term: PTW/PP1 phosphatase complex
Species: Saccharomyces cerevisiae S288C
Database: Gene Ontology annotations
Description: A protein serine/threonine phosphatase complex that contains a catalytic subunit (PPP1CA, PPP1CB or PPP1CC) and the regulatory subunits PPP1R10 (PNUTS), TOX4 and WDR82, and plays a role in the control of chromatin structure and cell cycle progression during the transition from mitosis into interphase.
Identifier: GO:0072357
Parent terms: is a protein phosphatase type 1 complex
Aspect: cellular component
Evidence codes: IBA biological aspect of ancestor

Genes annotated directly (1):
- CSS1 (Css1p): part of, IBA
